Set: GOMF_RIBONUCLEASE_P_ACTIVITY
Species: Mus musculus
Database: MSigDB 2026.2.Mm, GO molecular function
Description: ribonuclease P activity
Exact source: GO:0004526

Members (14):
Pop7, Rpp40, Prorp, Rpp14, Pop1, Rprl2, Pop5, Rpp30, Rpph1, Rpp21, Rpp38, Rpp25, Pop4, Rprl3
